GO term: glutamate receptor clustering
Species: Mus musculus
Database: Gene Ontology annotations
Description: The neurotransmitter-gated ion channel clustering process in which glutamate receptors are localized to distinct domains in the cell membrane.
Identifier: GO:0097688
Synonyms: glutamatergic receptor clustering
Parent terms: is a neurotransmitter-gated ion channel clustering
Child terms with annotated genes: AMPA glutamate receptor clustering (8)
Aspect: biological process
Evidence codes: IMP mutant phenotype

Genes annotated directly (1):
- Glra3 (glycine receptor, alpha 3 subunit): acts upstream of or within, IMP (occurs in hippocampal neuron; occurs in dendrite) PMID:19723286

Further genes annotated to more specific terms (8):
Dlg4 Chrdl1 Shank3 Gria2 Lrrtm4 Apoe Pick1 Nlgn1
